# GO0002755 myd88 dependent toll like receptor signaling pathway

Organism: Rattus norvegicus
Source: miEAA, miRWalk GO mature

microRNAs (1):
- rno-miR-1-3p
